# BCL3

Organism: Homo sapiens
Source: Harmonizome dataset ChEA Transcription Factor Targets
Set type: transcription factor
Association: target gene-transcription factor associations from low-throughput or high-throughput transcription factor functional studies
Measurement: association by data aggregation

B-cell CLL/lymphoma 3. This gene is a proto-oncogene candidate. It is identified by its translocation into the immunoglobulin alpha-locus in some cases of B-cell leukemia. The protein encoded by this gene contains seven ankyrin repeats, which are most closely related to those found in I kappa B proteins. This protein functions as a transcriptional co-activator that activates through its association with NF-kappa B homodimers. The expression of this gene can be induced by NF-kappa B, which forms a part of the autoregulatory loop that controls the nuclear residence of p50 NF-kappa B. [provided by RefSeq, Jul 2008] (NCBI Entrez Gene Database, 602)

Genes (838):
SGO1, ISCA1, SNORD82, PVT1, TMEM39A, TMCO6, FUS, MRPL17, FBXO24, STAM2, RMI1, MRPL11, TBC1D17, UTP11, ERCC3, NEAT1, AKAP8, RPS8, ZBTB33, TCAM1P, KCTD21, LSM7, TBX6, PLA2G6, COQ10A,
MPHOSPH9, CANX, MIR345, GLYR1, INTS6L, STK35, MAP1LC3B, EVX2, ACIN1, MND1, STK11, CEBPA, USPL1, GPN2, SLC5A6, NCS1, PNRC1, FBXO6, CUX1, TTC32, DMAC2L, SMG6, TMEM44, TTC3, LCMT1,
NUP107, XRRA1, CD47, TRIM33, CMAHP, SPRED1, TMEM116, FBXW9, SSU72, ACYP2, FOXP3, PYGM, TSSK6, RPH3A, USP8, TRPM8, AFTPH, PSMC5, CTDP1, PROCR, APC, ZG16, SNORD37, ZER1, RPL17,
MTMR14, CHERP, ALAS1, ADCK1, RFXAP, ADSS2, SNX3, FOXRED1, CLPP, KCNH4, ZBTB45, DNAJB5, BEND3, POLR3F, NRIP2, ANK3, BPGM, AAGAB, TRAPPC9, TP53I13, THAP6, CENATAC, TXNL4A, PIGP, ETV3,
SNTA1, ANAPC13, DHX32, NECTIN1, MYOZ1, RPS5, B3GALT4, CNN2, UBE2B, DARS2, SLC4A5, DNPEP, MCUR1, PRRC2A, XPNPEP1, RNF13, EIF3K, YY1, OCIAD1, OTUD7B, SRRT, RRP15, MPC2, GSPT1, CLSTN3,
MAP3K3, SOD1, ITFG2, PSEN1, SMARCD2, NAE1, LYPLA2, MECR, USP22, ZNF292, FHOD1, UFSP1, ZNF616, PPM1G, TOR1AIP1, CRTC2, SMTNL2, CPSF1, SIX5, SETD1A, NFX1, PAF1, CLCC1, MYD88, RCHY1,
PCDH17, SEL1L, PSD, DUSP3, TXLNA, NANOG, LSM14B, ING5, EIF4B, BAG5, MRPL49, UGT1A1, ZNF706, SART3, RAB24, SP2, CARHSP1, CACNG2, RBM22, NUFIP2, ZBTB7B, CUL4A, FARSA, ADAMTS6, PGAP3,
ATP5ME, ESF1, GPR146, PTMA, RORC, CNBP, SPCS2, IDH3B, DPY19L4, CCN1, RAB43, TMEM88, MRM1, NAPA, PTCH1, SRPRA, PANK2, ABTB1, SECISBP2, TRIM35, SGK3, MYOM2, H1-2, UFC1, FTH1,
PEDS1, DNMBP, NPRL3, LYSMD1, PABIR1, MIX23, NDUFB5, ITLN1, TNPO1, MCTS2, MED29, AMD1, RBM15, HNRNPK, ZFP1, EIF1AD, RGL2, RNF168, FANCM, H1-0, BANF1, TOR1AIP2, SERF2, PLK2, ERP44,
OTULIN, GHITM, UBALD1, SEC23IP, ZNF12, TMEM9, ARL15, SLC6A6, SLC4A10, FCHO2, IGSF9, YWHAE, PAXBP1, ZBTB37, IPO13, PCMT1, PSAP, SNX17, TSTD2, ANKRD39, TRAK2, SNX1, DRG1, CORO6, HJURP,
ERP29, MAP4K1, INTS5, GEMIN4, MBD3, NHEJ1, CUL2, PPT1, TRMT10A, ATP6V0D1, LAMC1, NWD1, PRAF2, SEC24C, MTTP, MEF2D, PCGF3, BPIFC, S100A4, SCX, BCAT2, PCNP, TUBGCP6, DHODH, LRRN3,
KMT2B, NOCT, CXXC5, RRM2B, SEMA4A, B3GAT3, DDOST, ULK1, TASOR, SRSF1, ZCCHC7, HR, FASTKD4, TBC1D15, ICAM5, SNORD47, DCK, HNRNPL, PFKL, STUB1, BCL10, EYA3, FIS1, FAM162A, NKAIN3,
ZNHIT2, RPL5, NME7, DRC8, PRELID1, HOXA7, TMEM38A, NDUFB2, ATP5F1B, HSPH1, CXCL1, LPXN, RAPGEF3, GJB6, SAMD7, MTF1, TAFAZZIN, RASGRP3, SSR4, SRSF7, SNORD58B, NSUN5, ATP2A1, ISCU, TRMT112,
ITCH, LRRFIP1, ATP5MK, EIF2AK3, SOCS4, ANGEL1, FANK1, GPR19, SCLY, RWDD1, BLOC1S6, CNPY3, UBR1, WDR76, UTS2R, SSBP4, ZNF367, STIM2, NFKBIA, GTF2F1, ZMIZ1, ATXN7L2, GPR119, DNASE1L1, GSTT2,
ZSWIM6, PNPLA8, GPBP1L1, ESYT2, DLX6, CNOT8, DYRK1B, DCBLD2, TMEM213, LY6G6F, MFAP1, COX16, CSRP1, ATP5F1D, STK32C, TSPYL2, MAT2A, GIGYF2, HSBP1, PTGR2, UQCR11, COQ10B, MDC1, KRT32, DNAJC8,
SMG7, NKX6-3, PLD2, H4C3, CSDE1, LRRC59, DNTTIP2, RHOT1, DALRD3, DERL3, MARCKS, THBD, CD244, SH2D4B, RAB10, CEP63, DDX54, THRB, INVS, SMARCC2, FGF19, TGFBRAP1, RHBDL1, ECH1, DPF2,
TMEM69, GLG1, SEC24A, STRADB, ZNF787, CDK5RAP1, JTB, PDK2, ING1, RBM38, INTS6, PALS1, POR, ITGB1, MINDY2, NDUFA13, ACAA1, GPSM3, MRPS18B, GABPB2, MAPKAPK5, SLC35B1, LRCH4, ZCCHC14, SLC35A5,
APOA5, ELMO3, RPL18A, MITD1, GNG2, SLC25A47, HNRNPUL2, DAP3, ATF7, PSMC1, DNAJC7, TRMT10B, SNORA24, ZNF623, MCM3AP, HAGH, IFRD2, PALMD, CDKN3, DEGS1, ZC3H10, MRPS18A, RASGRP2, PIAS4, ARHGDIA,
KLC4, SMARCE1, PPP1R12B, LUC7L2, BCL2L13, EIF4A1, GAS1, PLK5, FAHD1, FKBP3, NFIC, TAL1, LRRC8A, PHF13, MORC3, TNNT3, ARHGAP35, HCN2, CDK10, MRPL30, SUMF2, OSGEP, CD164, NCOA3, GDF1,
ASPH, FABP5, PTPRU, RPL3L, MCCC2, CTNNA3, ACBD3, SNHG8, TMEM179B, CYCS, IQCH, CLK1, SCARB2, CETN3, SPSB1, DDHD2, TENT4A, NPM1, RALB, GTF2H1, FOSL2, DIO1, VEGFA, ATG3, NUDT18,
UROC1, L2HGDH, SHOC2, VCPIP1, TPMT, CLCN4, RNF14, NDUFB10, KLHL26, SSR3, ZC3H6, ZNF346, TAF13, ASPM, LRRC61, GABPA, LCMT2, HNRNPLL, RNF44, TMEM115, VSX2, IDH3G, JUND, CAND1, RPS21,
HSPA9, ID3, ITM2B, COX18, CCDC126, SNRPD3, PER1, CIAO2A, CFAP20, SNORA68, SLC9A5, CEP135, NMRK2, FTL, LBR, SSR2, KYAT3, CDKN1B, TM7SF2, TNPO3, RASSF1, SCO1, FBXO22, LTBR, POU2F1,
DGAT2, AMD1P2, ACTR10, TMC3, ANXA5, MRPL2, ADAM17, PPP1R12A, OPLAH, ILF2, SLC45A4, SNX21, LRR1, RAD18, PTMS, DBP, SCNM1, EME2, TRIM41, BLZF1, MRPL55, RBM4, RAB3GAP2, CMTM3, MACO1,
MAX, TM9SF4, TTC9C, HINFP, PPP1R15B, RHEBL1, UBB, EEF2KMT, MIR203A, PPP1CB, FES, CSPP1, FBXL15, FAM53B, QTRT2, LRRC27, TCF7L2, ZBTB9, LRTOMT, RASA1, AKAP10, NME3, HSPBP1, WASL, WDR27,
PCNA, RETREG2, ANGEL2, PSMC4, PCF11, CDK5R1, DDX17, TMPRSS6, KDM3A, SNX14, KLF7, JRK, PDHX, IPPK, TEF, UCP3, CALCRL, RC3H1, PITPNA, C2CD2, DUSP4, SP3, MFSD2B, CISD3, THEM4,
COP1, TPP2, ARPC4, RNF25, SPEN, HNRNPC, ZNF692, CRIPT, D2HGDH, CDKL3, GPR135, ABHD16A, DLGAP4, H4C16, UCKL1, SMNDC1, FOXO1, LETM2, WHAMM, PHKA1, ZNF768, POLG, TP53INP2, RB1, ARIH2,
ZNF208, CIMAP1D, TXNIP, TSSK3, PSMB7, GCC2, TTLL3, ARRB1, C19orf53, PLPP3, TADA3, ADAM7, GYG1, ORC4, UBN1, SLC25A33, KDM1B, PRDX5, TNRC6A, EIF2S3, NEGR1, RPL41, ENTREP3, ANKRD16, OTUB1,
ATP5IF1, CUL7, CCAR1, KIF11, ZNF496, LMAN2, KCTD15, PDF, USP19, ERCC1, MARS1, VPS26B, EEF2, CWF19L2, UCHL1, YWHAG, LAPTM4A, HPS5, LSM14A, HEBP1, DCAF6, JADE2, RPL8, KAT7, MTMR10,
CLNS1A, NUP43, NCBP1, FTSJ3, HEATR3, FOXO3, PDCD11, SYNRG, GDF7, KAT8, ERGIC3, CDAN1, SPSB2, HLCS, SDC4, PC, TUBB4B, SART1, GBE1, PGAM2, AATF, SPRY2, DTWD2, ETS2, RNF135,
ARHGAP12, COPS5, SOS1, CENPU, AKT1S1, ATE1, WDHD1, SRR, TMEM216, FBH1, DNAJC27, HSPA5, APEX1, RSAD1, PTPN21, NCAPD3, ANXA7, ATP5F1A, SLC25A4, SNRNP27, FAU, THNSL2, CRIP1, ZNF560, TSSC4,
BSDC1, TRIM63, PRMT1, ATP5PF, MNT, MFSD11, MTMR4, LIPA, ZSCAN12, PURA, ST3GAL1, MTARC1, LIME1, TSGA10, PELO, SLC25A29, ARL5C, HAUS6, KPNB1, PTP4A3, HOXA5, TMTC1, STK36, NUP214, BAHCC1,
HK2, ALDOA, SNX29, NDST2, PIM3, NUCLEOLIN, ZFP91, EIF3F, NDUFAF3, MIR425, HSPA2, RAP2B, MPV17, SRSF2, CD8A, PCID2, AIRN, ILRUN, DAB2, MRPS27, NKIRAS2, CIRBP, KIF5B, RPL22L1, GAS5,
TUBB, NEK9, HIC2, ABRA, IDH1, ZNF274, PIM1, TMEM184B, SNORD104, EXOSC9, RBM39, SUGT1, MIR191, RLIM, MBD5, PPP1R10, COX5A, GCAT, ACTR6, TIMM17A, SNORD38A, OGG1, DAZAP1, CENPL, CDADC1,
STX4, ESCO1, MAPDA, SH2B3, UGP2, APIP, EIF2B4, FOXO6, SNX15, DTYMK, PIGF, PAFAH1B2, BOLA1

Link: http://www.ncbi.nlm.nih.gov/gene/602
